negative regulation of receptor-mediated endocytosis
Homo sapiens, Gene Ontology annotations

Any process that stops, prevents, or reduces the frequency, rate or extent of receptor mediated endocytosis, the uptake of external materials by cells, utilizing receptors to ensure specificity of transport.

Identifier: GO:0048261
Synonyms: down regulation of receptor mediated endocytosis; down-regulation of receptor mediated endocytosis; downregulation of receptor mediated endocytosis; negative regulation of receptor mediated endocytosis
Parent terms: is a negative regulation of endocytosis; is a regulation of receptor-mediated endocytosis
Regulates: negatively regulates receptor-mediated endocytosis
Child terms with annotated genes: negative regulation of receptor internalization (15); negative regulation of clathrin-dependent endocytosis (4); negative regulation of receptor-mediated endocytosis involved in cholesterol transport (5)
Aspect: biological process
Evidence codes: IDA direct assay; TAS traceable author statement

Genes annotated directly (9):
- ADIPOQ (adiponectin, C1Q and collagen domain containing): involved in, IDA (part of negative regulation of cholesterol import) PMID:11222466
- APOC1 (apolipoprotein C1): involved in, IDA PMID:1917954
- APOC2 (apolipoprotein C2): involved in, IDA PMID:1917954
- APOC3 (apolipoprotein C3): involved in, IDA PMID:1917954
- ARF6 (ARF GTPase 6): involved in, TAS PMID:9312003
- B2M (beta-2-microglobulin): involved in, IDA (part of negative regulation of iron ion transport) PMID:9465039
- MIR205 (microRNA 205): acts upstream of, IDA PMID:26781079
- PICALM (phosphatidylinositol binding clathrin assembly protein): involved in, IDA PMID:10436022
- RAC1 (Rac family small GTPase 1): involved in, TAS PMID:9312003

Further genes annotated to more specific terms (22):
- SH3GL3 (SH3 domain containing GRB2 like 3, endophilin A3)
- RIN3 (Ras and Rab interactor 3)
- ANXA2 (annexin A2)
- SDCBP (syndecan binding protein)
- UBQLN2 (ubiquilin 2)
- ANKRD13A (ankyrin repeat domain 13A)
- DLG4 (discs large MAGUK scaffold protein 4)
- NEU3 (neuraminidase 3)
- WDR54 (WD repeat domain 54)
- LRPAP1 (LDL receptor related protein associated protein 1)
- UNC119 (unc-119 lipid binding chaperone)
- ATXN2 (ataxin 2)
- MIR27B (microRNA 27b)
- PCSK9 (proprotein convertase subtilisin/kexin type 9)
- NECAB2 (N-terminal EF-hand calcium binding protein 2)
- ANKRD13D (ankyrin repeat domain 13D)
- MIR17 (microRNA 17)
- MTMR2 (myotubularin related protein 2)
- ANKRD13B (ankyrin repeat domain 13B)
- ABCA2 (ATP binding cassette subfamily A member 2)
- MIR199A1 (microRNA 199a-1)
- MIR185 (microRNA 185)
